Set: Plummer Vinson syndrome
Species: Homo sapiens
Database: Enrichr library Rare Diseases AutoRIF ARCHS4 Predictions
Set type: genes associated with a disease
Resource: https://amp.pharm.mssm.edu/geneshot/

Genes (200):
A1CF, AADAC, ABCB11, ABCB4, ABCC2, ABCG5, ABCG8, ACOT12, ACOX2, ACSL4, ACSM2B, ACSM5, ADH1A, ADH1C, ADH4, ADH6, AFM, AGT, AGXT, AGXT2, AHSG, AKR1C4, AKR1C8, ALB, ALDH4A1,
AMBP, ANG, ANGPTL3, AOX1, APCS, APOA2, APOA5, APOB, APOC3, APOC4-APOC2, APOF, APOH, APOM, ARG1, ARSL, ASGR1, ASGR2, ATP4A, ATP4B, BAAT, BHMT2, C2, C3, C3P1, C4A,
C4B, C4BPA, C4B_2, C8A, C8B, C9, CFB, CFH, CFHR1, CFHR2, CFHR3, CFHR4, CFHR5, CFI, CP, CPB2, CPN1, CYP2B6, CYP2C19, CYP2C8, CYP2C9, CYP2E1, CYP4A11, CYP4A22, CYP4F2,
CYP8B1, DIO1, DMGDH, DPYS, EHHADH, EML4, F11, F13B, F2, F5, F7, F9, FCN2, FGA, FGB, FGG, FGL1, FMO3, FMO5, FOXE1, FTCD, G6PC1, GBP7, GC, GCKR,
GJB1, GLYAT, GLYATL1, GLYCTK, GNMT, GYS2, HAL, HAO1, HAO2, HGD, HGFAC, HNF4A, HP, HPD, HPN, HPR, HPX, HSD17B6, HSPD1, IGFBP1, INHBC, ITIH1, ITIH2, ITIH3, ITIH4,
KLKB1, KNG1, LPA, LRG1, MAT1A, MBL2, MBNL3, MST1, MST1P2, MTHFD1, MTND4P20, NAT2, NR1H4, NR1I2, OIT3, ORM1, ORM2, OTC, PAH, PCK1, PCK2, PIPOX, PLG, PLGLB2, PON1,
POR, PRDX3, PROC, PRODH2, RGN, RP11-35N6.6, RP11-400G3.5, RP11-404G16.2, RP4-608O15.3, RP5-966M1.6, SAA4, SARDH, SEC16B, SERPINA1, SERPINA10, SERPINA11, SERPINA4, SERPINA7, SERPINC1, SERPIND1, SERPINF2, SHMT1, SLC10A1, SLC17A2, SLC22A1,
SLC22A10, SLC22A7, SLC25A47, SLC27A2, SLC2A2, SLC38A3, SLC39A14, SLCO1B1, SMLR1, SORD, ST6GAL1, TAT, TDO2, TF, TFR2, TG, TPO, UGT1A1, UGT1A3, UGT1A4, UGT2B10, UGT2B4, UGT2B7, UROC1, VTN
